# statin pharmacodynamics pathway

Organism: Rattus norvegicus
Source: Rat Genome Database Pathway Ontology annotations
Evidence codes: ISO sequence orthology

The pathway of statins-target interaction and of the biochemical or physiological responses to drug. Statins are a class of drugs used to lower cholesterol. They act as inhibitors of HMG-CoA reductase, the enzyme that catalyzes an early rate-limiting step in cholesterol biosynthesis. Genetic variations can cause differences in the response of the organism to the drug.

Genes annotated directly (1):
- Hmgcr (3-hydroxy-3-methylglutaryl-CoA reductase): ISO from SMPDB; ISO PMID:18563955

Genes annotated directly: ISO from SMPDB (21):
Acat2, Cyp51, Dhcr24, Ebp, Fdft1, Fdps, Ggps1, Hmgcs1, Hsd17b7, Idi1, Lipa, Lss, Msmo1, Mvd, Mvk, Nsdhl, Pmvk, Sc5d, Soat1, Sqle, Tm7sf2

Identifier: PW:0000728
Parent terms: is a statin drug pathway
